optic
Homo sapiens, Harmonizome dataset GeneRIF Biological Term Annotations

Set type: biological term
Association: gene-biological term associations from literature-supported statements describing functions of genes
Measurement: association by literature curation

Genes (110):
- ACE (angiotensin I converting enzyme)
- AGER (advanced glycosylation end-product specific receptor)
- AGT (angiotensinogen)
- AGTR1 (angiotensin II receptor type 1)
- AKR1C1 (aldo-keto reductase family 1 member C1)
- AKR1C2 (aldo-keto reductase family 1 member C2)
- AKR1C3 (aldo-keto reductase family 1 member C3)
- ALDH1A2 (aldehyde dehydrogenase 1 family member A2)
- APOE (apolipoprotein E)
- AQP4 (aquaporin 4)
- ATOH1 (atonal bHLH transcription factor 1)
- ATOH7 (atonal bHLH transcription factor 7)
- BAK1 (BCL2 antagonist/killer 1)
- BAX (BCL2 associated X, apoptosis regulator)
- BCL2 (BCL2 apoptosis regulator)
- BCL2L1 (BCL2 like 1)
- BOC (BOC cell adhesion associated, oncogene regulated)
- BRAF (B-Raf proto-oncogene, serine/threonine kinase)
- CACNA1F (calcium voltage-gated channel subunit alpha1 F)
- CARD10 (caspase recruitment domain family member 10)
- CCR5 (C-C motif chemokine receptor 5)
- CD6 (CD6 molecule)
- CDKN2B-AS1 (CDKN2B and CDKN2A antisense cis and trans regulatory RNA 1)
- CHRNA4 (cholinergic receptor nicotinic alpha 4 subunit)
- CLDN11 (claudin 11)
- CNR1 (cannabinoid receptor 1)
- CNTF (ciliary neurotrophic factor)
- CRB1 (crumbs cell polarity complex component 1)
- CX3CR1 (C-X3-C motif chemokine receptor 1)
- CYP1B1 (cytochrome P450 family 1 subfamily B member 1)
- CYP26A1 (cytochrome P450 family 26 subfamily A member 1)
- CYP26C1 (cytochrome P450 family 26 subfamily C member 1)
- DNM1L (dynamin 1L)
- DPYSL5 (dihydropyrimidinase like 5)
- EDN1 (endothelin 1)
- EFNA2 (ephrin A2)
- EGFR (epidermal growth factor receptor)
- ELN (elastin)
- ENO2 (enolase 2)
- EPHA4 (EPH receptor A4)
- EPHX1 (epoxide hydrolase 1)
- GFAP (glial fibrillary acidic protein)
- GJA1 (gap junction protein alpha 1)
- GLRX5 (glutaredoxin 5)
- GP1BA (glycoprotein Ib platelet subunit alpha)
- GREM1 (gremlin 1, DAN family BMP antagonist)
- GSTM1 (glutathione S-transferase mu 1)
- GSTT1 (glutathione S-transferase theta 1)
- HCRT (hypocretin neuropeptide precursor)
- HESX1 (HESX homeobox 1)
- HIF1A (hypoxia inducible factor 1 subunit alpha)
- HIGD1A (HIG1 hypoxia inducible domain family member 1A)
- HRK (harakiri, BCL2 interacting protein)
- IL2RA (interleukin 2 receptor subunit alpha)
- IL7R (interleukin 7 receptor)
- ITGB3 (integrin subunit beta 3)
- LETM1 (leucine zipper and EF-hand containing transmembrane protein 1)
- MAPT (microtubule associated protein tau)
- MFN2 (mitofusin 2)
- MT-ND1 (mitochondrially encoded NADH dehydrogenase 1)
- MT-ND4 (mitochondrially encoded NADH dehydrogenase 4)
- MT-ND5 (mitochondrially encoded NADH dehydrogenase 5)
- MT-ND6 (mitochondrially encoded NADH dehydrogenase 6)
- MT-TT (mitochondrially encoded tRNA threonine)
- MTHFR (methylenetetrahydrofolate reductase)
- MTRFR (mitochondrial translation release factor in rescue)
- MYOC (myocilin)
- NBAS (NBAS subunit of NRZ tethering complex)
- NDUFA1 (NADH:ubiquinone oxidoreductase subunit A1)
- NDUFB11 (NADH:ubiquinone oxidoreductase subunit B11)
- NDUFS1 (NADH:ubiquinone oxidoreductase core subunit S1)
- NEFH (neurofilament heavy chain)
- NEWENTRY
- NF1 (neurofibromin 1)
- NMNAT1 (nicotinamide nucleotide adenylyltransferase 1)
- NOS2 (nitric oxide synthase 2)
- NOS3 (nitric oxide synthase 3)
- NOTCH3 (notch receptor 3)
- NPPA (natriuretic peptide A)
- NPR1 (natriuretic peptide receptor 1)
- NR2F1 (nuclear receptor subfamily 2 group F member 1)
- OCM (oncomodulin)
- OPA1 (OPA1 mitochondrial dynamin like GTPase)
- OPA3 (outer mitochondrial membrane lipid metabolism regulator OPA3)
- OTX2 (orthodenticle homeobox 2)
- PAX2 (paired box 2)
- POLG (DNA polymerase gamma, catalytic subunit)
- PTEN (phosphatase and tensin homolog)
- PTGDS (prostaglandin D2 synthase)
- RTN4R (reticulon 4 receptor)
- SDHA (succinate dehydrogenase complex flavoprotein subunit A)
- SHH (sonic hedgehog signaling molecule)
- SLC38A8 (solute carrier family 38 member 8)
- SOX2 (SRY-box transcription factor 2)
- STC1 (stanniocalcin 1)
- STXBP5L (syntaxin binding protein 5L)
- TEAD1 (TEA domain transcription factor 1)
- TGFB2 (transforming growth factor beta 2)
- TGFBR3 (transforming growth factor beta receptor 3)
- TMEM126A (transmembrane protein 126A)
- TP53 (tumor protein p53)
- TSFM (Ts translation elongation factor, mitochondrial)
- TSTD1 (thiosulfate sulfurtransferase like domain containing 1)
- TUBA8 (tubulin alpha 8)
- TUBB3 (tubulin beta 3 class III)
- VCP (valosin containing protein)
- VEGFA (vascular endothelial growth factor A)
- WFS1 (wolframin ER transmembrane glycoprotein)
- YAP1 (Yes1 associated transcriptional regulator)
- ZNF592 (zinc finger protein 592)
